glycogen storage disease IXD
Mus musculus, Rat Genome Database disease ontology annotations

A glycogen storage disease IX that is characterized by X-linked inheritance of variable exercise-induced muscle weakness or stiffness that has material basis in mutation in the PHKA1 gene on chromosome Xq13.

Identifier: DOID:0111040
Synonyms: glycogenosis due to muscle phosphorylase kinase deficiency; glycogenosis type 9D; glycogenosis type 9E; glycogenosis type IXd; glycogenosis type IXe; glycogen storage disease due to muscle phosphorylase kinase deficiency
Parent terms: is a glycogen storage disease IX; is a X-linked recessive disease
Evidence codes: IAGP association of genotype and phenotype; ISO sequence orthology

Genes annotated directly (2):
- Phka1 (phosphorylase kinase alpha 1): IAGP from MouseDO; ISO from CTD; ISO from OMIM; 1 more
- Phka2 (phosphorylase kinase alpha 2): ISO from ClinVar PMID:10330341
